GO term: chromatin remodeling
Species: Canis lupus familiaris
Database: Gene Ontology annotations
Description: A dynamic process of chromatin reorganization resulting in changes to chromatin structure. These changes allow DNA metabolic processes such as transcriptional regulation, DNA recombination, DNA repair, and DNA replication.
Identifier: GO:0006338
Synonyms: chromatin modeling; chromatin modelling; chromatin remodelling
Parent terms: is a chromatin organization
Child terms with annotated genes: nucleosome organization (58); epigenetic regulation of gene expression (181); R-loop processing (6); transcription elongation-coupled chromatin remodeling (12); DNA repair-dependent chromatin remodeling (15)
Aspect: biological process
Evidence codes: IBA biological aspect of ancestor; IEA electronic annotation; ISS sequence or structural similarity

Genes annotated directly (2):
- MYC (MYC proto-oncogene, bHLH transcription factor): involved in, ISS
- SOX9 (SRY-box transcription factor 9): involved in, ISS

Genes annotated directly: involved in, IBA; IEA (40):
LOC485121 TADA2B RUVBL2 A0A8I3ND75 NPM2 KDM2A KDM5D PRMT1 A0A8I3NQX9 ATRX PRMT6 CARM1 A0A8I3PA33 SETD4 KDM5A RUVBL1 ZNF827 GATAD2A KDM5C A0A8I3P8X6 PRMT7 BRD2 BRDT TADA2A KAT2A
SRCAP TNP1 ACTL6B CHRAC1 PADI2 HCFC1 ACTR5 LOC609469 CHTOP PRMT9 BRPF1 KDM4A BRD4 PRMT8 JARID2

Genes annotated directly: involved in, IEA (166):
A0A8I3NED1, A0A8I3P325, A0A8I3PQH9, ACTL6A, ACTR8, ARID1A, ARID1B, ASH1L, ATM, ATR, BAZ1A, BCOR, BMI1, BPTF, BRD3, BUB1, CDK1, CDK2, CECR2, CHD1, CHD2, CLOCK, COPRS, CREBBP, DCAF1,
DMAP1, DYRK1A, EHMT1, EP300, EYA2, EYA3, EZH1, EZH2, FBL, FBLL1, FOXA1, GATAD1, GTF3C4, HASPIN, HCFC2, HDAC1, HDAC2, HDAC5, HDAC9, HIPK4, HIRA, HLTF, HR, HUWE1, ING3,
INO80B, INO80D, IWS1, JAK2, JMJD1C, JMJD6, KAT14, KAT2B, KAT5, KDM1A, KDM2B, KDM3A, KDM3B, KDM4B, KDM4C, KDM5B, KDM6A, KDM6B, KDM8, KMT2B, KMT5B, KMT5C, LOC100686099, MBD3, MINDY1,
MINDY2, MTA1, MTA2, MYD88, NAA40, NAA50, NAA60, NFKBIZ, NFRKB, NIPBL, NPM1, NPM3, NR5A2, NSD1, NSD2, NSD3, PADI4, PAXIP1, PCGF1, PCGF2, PER1, PHC1, PHF7, PHF8, PRDM16,
PRDM2, PRDM6, PRDM8, PRKAA1, PRKAA2, PRKACA, PRKCB, PRKDC, PRMT2, PRMT3, PRMT5, PWWP2A, PWWP2B, RAD23A, RAD23B, RBBP4, RING1, RIOX1, RIOX2, RNF2, RNF20, RPS6KA5, RSBN1, SATB1, SETBP1,
SETD1A, SETD1B, SETD3, SETD5, SETD7, SETDB2, SETMAR, SIRT2, SIRT3, SIRT4, SIRT6, SKP1, SMARCA1, SMARCA2, SMARCA4, SMARCA5, SMARCAD1, SMARCC1, SMARCD1, SMARCD3, SMARCE1, SMYD1, SMYD2, SMYD3, TAF1,
TAF10, TBR1, TET1, TFPT, TGM2, TOP1, TP53BP1, USP16, USP36, USP49, UTY, YY1, ZBTB7A, ZNF274, ZNF467, ZNHIT1

Genes annotated directly: involved in, IEA; IBA (12):
- SMARCB1 (SWI/SNF related, matrix associated, actin dependent regulator of chromatin, subfamily b, member 1)
- CHD5 (chromodomain helicase DNA binding protein 5)
- CHD8 (chromodomain helicase DNA binding protein 8)
- CHD3 (chromodomain helicase DNA binding protein 3)
- PBRM1 (polybromo 1)
- INO80E (INO80 complex subunit E)
- BAZ1B (bromodomain adjacent to zinc finger domain 1B)
- INO80C (INO80 complex subunit C)
- CHD1L (chromodomain helicase DNA binding protein 1 like)
- INO80 (INO80 complex ATPase subunit)
- CHD4 (chromodomain helicase DNA binding protein 4)
- SATB2 (SATB homeobox 2)

Genes annotated directly: involved in, IBA (18):
HDGFL2, KDM7A, HMGB2, BRPF3, VPS72, HDGF, A0A8I3P0Y3, HMGB1, JADE2, PHF2, YEATS2, DEK, A0A8I3PEN8, MLLT6, CHD7, LOC100688177, ACTR6, CHD6

Complexes and other annotated entities (1):
- familiaris (dog) lncRNA (ENSCAFG00000051399.1): involved in, IEA

Further genes annotated to more specific terms (216):
A0A8I3MMK0, A0A8I3NNQ0, A0A8I3NVP5, A0A8I3NWU9, A0A8I3NWY3, A0A8I3NXI1, A0A8I3NZV6, A0A8I3PE00, A0A8I3PFA5, A0A8I3PKA5, A0A8I3PLP3, A0A8I3PM98, A0A8I3PMJ3, A0A8I3PNX4, A0A8I3PPJ5, A0A8I3PWE4, A0A8I3PWQ3, A0A8I3Q3X7, A0A8I3QAI9, A0A8I3S8M0, AICDA, ALKBH1, ALKBH4, APLF, APOBEC2,
ARB2A, ARID5B, ASF1A, ATAD2, ATAD2B, ATF2, BABAM1, BAHD1, BAZ2B, BEND3, C19orf84, CBX1, CBX5, CDK9, CDYL, CENPV, CGGBP1, CHAF1A, CHAF1B, CTCF, CTCFL, CTPS1, DAXX, DCAF13, DDB1,
DDX21, DDX23, DNAJC9, DNMT1, DNMT3A, DNMT3L, DOT1L, DPPA3, DPY30, DTX3L, EGR1, EHMT2, EPOP, FKBP6, GABRB3, GLMN, GLYR1, GPX1, GRWD1, H1-0, H1-1, H1-10, H1-2, H1-3, H1-4,
H1-5, H1-6, H1-8, H2AC1, H2AC13, H2AC14, H2AC15, H2AC16, H2AC19, H2AC21, H2AC25, H2AC4, H2AC6, H2AC9, H2AJ, H2AX, H3C4, HAT1, HDAC10, HDAC11, HDAC3, HDAC4, HDAC6, HDAC7, HDAC8,
HELLS, HNRNPK, HP1BP3, KAT6A, KAT6B, KAT7, KAT8, KDM1B, KMT2A, KMT2D, KMT2E, LBR, LHX2, LMNA, LMNB1, LMNB2, LOC119864623, LOC119867697, LOC119868772, LOC119868780, LOC119874747, LOC119877881, LOC491808, LRIF1, MACROH2A1,
MACROH2A2, MBD1, MBD2, MBD3L1, MCM3AP, MECP2, MEN1, METTL23, METTL3, MPHOSPH8, MPO, MRE11, MSL2, MTF2, MYOCD, NAP1L1, NAP1L4, NAP1L5, NFAT5, NRDE2, OGG1, PCID2, PCNA, PHB1, PHF1,
PHF19, PIWIL2, POLE3, PPHLN1, PPM1D, RAD50, RAD54L2, RBBP5, RBM14, RBM15, RBM15B, RIF1, RLIM, RNF168, RRP8, SAMD7, SART3, SDR16C5, SET, SETD2, SETDB1, SHPRH, SIN3A, SIRT1, SIRT7,
SMCHD1, SMYD5, SPEN, SPHK2, SPI1, SPOCD1, SPTY2D1, SSRP1, STPG1, STPG4, SUPT16H, SUPT4H1, SUPT6H, SUV39H1, SUV39H2, SUZ12, TASOR, TASOR2, TDG, TDRD1, TDRD5, TDRD9, TET2, TET3, TFAP2C,
TNRC18, TRIM28, TRIM37, TRMT112, TSPYL2, TSPYL5, UBR5, UHRF1, UHRF2, UIMC1, USP15, WBP2, ZDBF2, ZNF445, ZNF512, ZNFX1
